Organism: Homo sapiens
Source: Enrichr library lncHUB lncRNA Co-Expression
Set type: genes whose expression correlates most with the named gene across public RNA-seq samples
Resource: https://amp.pharm.mssm.edu/lnchub/

Genes (100):
ATP6V0A2, B4GALT6, BTBD18, C20orf203, C21orf91, CACNB4, CCDC18, CD84, CDK6, CERKL, CHST12, CNBD1, COX7B2, DCAF4L2, DCAF8L2, DDX53, DUXA, EBLN2, EIF2AK2, FAM133A, FAM186B, GALNTL5, GBP7, GC, GCK,
GCM2, GCNT7, GCSAML, GRIFIN, HCFC1, HPGDS, HSH2D, HTR1E, IFI44L, IKZF2, IL5, IRGM, ITGA4, LDHAL6B, LRTM3, MED12L, MPHOSPH9, MTF2, N4BP2, NAA11, NPIPB9, OR13H1, OR1J1, OR1L6, OR1N2,
OR2G2, OR2G3, OR52H1, PAGE2B, PDE7A, PPP4R3C, RAB37, RFPL4B, S100PBP, SCGB2B2, SLC38A9, SLC60A2, SLCO6A1, SPATA31D1, SPDYE1, SPDYE17, SPDYE3, SPDYE8, SPDYE9, SSX1, SSX3, SSX4, SSX4B, SSX7, SUMO4,
TAS2R10, TAS2R13, TAS2R19, TAS2R20, TAS2R3, TAS2R4, TAS2R5, TAS2R9, TUBA3C, TUT4, XAGE5, ZBTB20, ZBTB8A, ZNF124, ZNF157, ZNF257, ZNF26, ZNF439, ZNF506, ZNF518A, ZNF66, ZNF724, ZNF730, ZNF850, ZNF878

Gene list: LINC01242
